microRNA set: positive regulation of triglyceride biosynthetic process (GO:0010867)
Species: Rattus norvegicus
Database: miEAA, GO Annotations indirect mature

microRNAs (6):
rno-miR-103-3p rno-miR-107-3p rno-miR-125a-3p rno-miR-125a-5p rno-miR-19b-3p rno-miR-455-5p
